Bethlem myopathy 1C
Danio rerio, Alliance of Genome Resources disease annotations

A Bethlem myopathy that has material basis in heterozygous, compound heterozygous, or homozygous mutation in the COL6A3 gene on chromosome 2q37.

Identifier: DOID:0061200
Synonyms: BTHLM1C
Parent terms: is a Bethlem myopathy; is a autosomal dominant disease; is a autosomal recessive disease
Evidence codes: IEA electronic annotation

Associated genes (1):
- col6a3 (collagen, type VI, alpha 3): implicated via orthology, IEA based on COL6A3 (Hsa)
